Set: Cortical amygdalar area, posterior part, medial zone, layer 1
Species: Mus musculus
Database: Enrichr library Allen Brain Atlas
Set type: genes expressed above or below the brain average in a brain structure
Resource: http://www.brain-map.org/

Up-regulated or higher (301):
Crtc2, Nuf2, Pdk1, Sugp2, Zfp37, Foxj3, Spatc1, Marcksl1, Timm17b, Wdr13, Pbx2, Xbp1, Rnf121, Nucb2, Glt8d2, Ptpn13, Fbxo16, E2f2, Dpy19l3, Kng1, Pax9, Clec11a, Otof, Ccdc148, Ppp1r7,
Slc15a1, Il25, Cpd, Hsd17b10, Nfu1, Tnfsf4, Smpd4, Yap1, Twsg1, Armc7, Xkr8, Lypd1, Pfkfb4, Wwp2, Dnajc16, Ints4, Prss37, Capn9, Plxnd1, N4bp2l1, Ypel1, Rfx3, Terf1, Trh, Fyco1,
Ltk, Zswim3, Yipf5, Prkcz, Cimap1d, Hinfp, Rapgef4, Met, Shmt2, Fgf4, Filip1, Gspt2, Dsc3, Pak3, Cyp8b1, Tmem129, Cd28, Mpg, Nup43, St14, Kcnv2, Uncx, Selenok, Btn1a1, Ssr3,
Abcg2, Hsd3b7, Rnpepl1, Grxcr2, Tgfb3, Polr2k, Xdh, Arf6, ZNF627, Trhr, Ralgps2, Rps6ka6, Agtr1a, Six1, Abcc6, Armc10, Serp2, Foxb1, Eps8l3, Nt5dc2, Cd5l, Ror1, Eml6, Shpk, ZNF395,
Tecta, Rab27a, Lrrc42, Sstr1, Ptpdc1, Ptrh2, Nkain2, Gprc6a, Xpo7, Plscr4, Tgm5, Col5a2, Gtf2a2, Cetn3, Hyal3, Wnt1, Naga, Nme8, Cav1, Slc26a2, Myo5b, Foxo1, Slc25a35, Abhd16b, Slc22a1,
Dppa2, Meig1, Rprm, Prr3, Ckap2, Nnmt, Cox16, Erlin1, Rtn4rl1, Cdh4, Ppm1j, Kcng3, Cmtm4, Ush1c, Grhl1, Fgl1, Slc44a3, Ccdc59, Akap7, Pkia, Trmt5, Kif15, Aqp7, Spint1, Gdf9,
Ppm1g, Cxcl13, Aasdh, Lhx2, Arhgap17, Chchd6, Pias3, Rcc1l, Nol11, Cldn19, Ccny, Spryd4, Garin5a, Ptger4, Gcc2, Moxd1, Apln, Col23a1, Pofut4, Slc25a22, Unc5d, Mapkapk2, Pcsk9, Pnck, Lipk,
Atg10, Vil1, Hpcal1, Nmt2, Klrg1, Oxtr, Kctd6, Tmem183a, Erlec1, Slc16a14, Tm4sf4, Trim24, Otulinl, Fam178b, Hsd3b1, Gpatch2, Shmt1, Smoc1, Osbpl6, Tnfaip8l3, Abca8b, Cenpn, Slc17a4, Podnl1, Rhbdf2,
Cmbl, Usp10, Cdh13, Gins3, Fzd3, Rspo3, Hax1, Kcnc4, C17ORF50, Entr1, Hlcs, Nlrp5, Unc119, Thap1, Lim2, Cpne2, Pth2r, Dmbt1, Crp, Gmip, Cdrt4, Fem1a, Paqr3, Dyrk2, Mdp1, Ptpn1,
Dlx2, Smpdl3b, Cnga2, Heyl, Fastkd5, Ptx3, Dmwd, Gps2, Mtfp1, ZNF226, C1ORF177, Phf23, Fgf13, Fam181b, HIST1H2BI, Mcoln2, Tmc6, Zbtb17, Dach1, Ankrd49, Tmprss11e, Fcho2, Zxdc, Reep6, Mas1,
Plcz1, Acvr2a, Tpd52l1, Ripor3, Tada2a, Nle1, Cer1, Fndc7, Eif2b2, Haus8, Asb6, Npbwr1, Klk12, Adam33, Cenatac, Ppox, Tek, COMMD3-BMI1, Cdh7, Stn1, Cmpk1, Pxn, Btg3, Rexo2, Dnaja4,
Aldh18a1, Crim1, Zbtb40, Parp14, Axl, Eif3b, Fance, Adcy7, Xrcc6, Pyroxd2, Kctd4, Alkbh2, Saa1, Rxrg, Erf, Rps6kb1, Ncor1, E2f4, C19ORF25, Zdhhc6, Trim25, Mageb5, Plxnc1, Tmlhe, Rgs14

Down-regulated or lower (300):
Eif4a2, Rnf112, Setbp1, Dnajc11, Gpank1, Plekhg3, Spesp1, Hivep1, Vezf1, Mrps15, Iqsec3, Frmd8, Hapln4, Ca2, Ddx19b, Fam114a2, Snx6, Ndufab1, Gtf2a1, Hspa8, Fsd1, Dnajb8, Sox13, Lrp1b, C12ORF73,
Iqsec1, Rgs5, Med21, Ppp1r14a, C9orf72, Nus1, Rgs2, Cldn11, Enpp2, Zan, Inpp5f, Psat1, Drc2, Slc25a39, Ptgfrn, Paqr5, Nfatc3, Cryab, Cib3, Bcl2l1, Adamtsl3, Lrrc10b, Edil3, Suclg1, Mrps11,
Antkmt, Il6st, Idh3b, Fbxo3, Trim66, B3galnt2, Lrrc8c, Sparcl1, Myl9, Immt, Pax4, Plod1, Ctps1, Lrrc10, Chchd3, Unc5b, Fastkd3, Adss1, Ccdc120, Zfp385a, Slc12a2, Kif13a, Spast, Tom1l2, Pola1,
Rufy2, Cntn2, Arfgef2, Scn1a, Slc35a5, Usp6nl, Kif5a, Edn1, Capn5, Sik3, Atp13a5, Fgfr2, Itpk1, Mcam, Gpx4, Daam1, Prdx1, Hjurp, Cdr2l, Lpin1, Plxnb3, Snupn, Stxbp3, Klk6, Zfp689,
Abat, Col1a2, Podxl2, Phactr4, Parvb, Nfasc, Psmb9, C9ORF69, TRIM6-TRIM34, Cdh20, Itgb1, Inpp5a, Sec61b, Tchp, Stag2, Plaat1, Actr1a, Zfyve1, Trim16, C9ORF171, Fkbp4, Efhc2, Pde3a, Tagln3, Ptgds,
Klhdc8a, Ndrg1, Slc26a5, C9ORF50, Septin4, Chml, Slc44a1, Cldn22, Ccm2, Opalin, Ache, Tmem207, Fnbp1, Arl2bp, Gpr37l1, Map2k6, FAM205A, Copa, Fndc5, Mog, Pym1, Umod, Top3a, ZNF91, Kcnj10,
Gnb3, UQCRHL, Ppm1n, Galnt13, Sgk1, Esam, Ccr4, Zswim2, Iscu, Lynx1, Nfatc2, Fads6, Slc27a4, Gsn, Osbpl9, Ms4a8a, Csf1, Sod1, Plp1, Pptc7, Pcdhb11, Vasp, Pcdhb2, Mier1, Tspan2,
Mrps5, Chchd10, Nccrp1, Aatk, Dennd4b, Fhod3, Drc11, Msi1, Cst3, Phlpp1, Itfg2, Plcb4, KIAA0930, Bpgm, Oat, Uckl1, Has3, Th, Hpf1, Prom1, Lgmn, Pstpip2, Nalcn, Mlph, ZNF449,
G6pdx, Cacna2d2, Mobp, Adgrf4, Mid2, Msl1, Helq, Pip5kl1, Anxa5, Ergic2, Uqcr10, Pnpla6, Aspa, Ugt8a, Nsmaf, Sorbs3, Slc7a10, Tpst2, Stip1, Selenop, Serinc3, Pcgf2, Plekhh1, Mbp, Ppard,
Ntaq1, Qdpr, Rad50, Vcl, Eogt, Carmil1, Icam1, Creb5, Arrdc5, Sirt2, Atp1a2, Rasgrp2, Plcl1, Gramd2b, C1galt1c1, Aldh2, Gtpbp4, Ndufa12, Acbd3, Pbx3, Ddr1, Col11a2, Ephb1, Map4k2, Hnrnpr,
Ankrd24, Vwf, Gatm, Pnn, Msx1, Rrp1b, Arhgef10l, Rasa4, Kifc3, Rbms1, Tspan17, Clec5a, Cmc1, Lgi3, Alms1, Tinf2, Ripply2, Ghitm, Tbc1d15, Acsl3, Lpar1, Clic4, Unc5cl, Endog, Rps6kb2,
Stk33, Csrp1, Tmem87b, Tmem169, C2ORF44, Arrdc3, Sucla2, Fn1, Rprd1b, Snx19, Npc1, Rgs11, Ttyh2, Mag, Plekhb1, Cpeb2, Ttbk2, Hcn2, Scrib, Cd248, Phb2, Klc4, Sc5d, Tmem41b, Mbnl1
